neutral L-amino acid transmembrane transporter activity (GO:0015175)
Mus musculus, miEAA, GO Annotations indirect mature

microRNAs (81):
- mmu-miR-10a-5p
- mmu-miR-10b-5p
- mmu-miR-1188-5p
- mmu-miR-1195
- mmu-miR-1199-5p
- mmu-miR-1264-3p
- mmu-miR-129-5p
- mmu-miR-1306-5p
- mmu-miR-136-5p
- mmu-miR-139-5p
- mmu-miR-140-5p
- mmu-miR-149-5p
- mmu-miR-15a-5p
- mmu-miR-17-5p
- mmu-miR-181a-5p
- mmu-miR-1843a-3p
- mmu-miR-199a-3p
- mmu-miR-199b-3p
- mmu-miR-19b-3p
- mmu-miR-26a-5p
- mmu-miR-297a-5p
- mmu-miR-297b-3p
- mmu-miR-297b-5p
- mmu-miR-297c-5p
- mmu-miR-298-5p
- mmu-miR-301b-3p
- mmu-miR-3082-5p
- mmu-miR-3089-5p
- mmu-miR-30e-5p
- mmu-miR-3100-3p
- mmu-miR-324-3p
- mmu-miR-329-3p
- mmu-miR-335-3p
- mmu-miR-339-5p
- mmu-miR-342-3p
- mmu-miR-344-3p
- mmu-miR-344c-3p
- mmu-miR-3473c
- mmu-miR-350-3p
- mmu-miR-362-3p
- mmu-miR-363-5p
- mmu-miR-377-3p
- mmu-miR-425-5p
- mmu-miR-431-5p
- mmu-miR-448-3p
- mmu-miR-450b-5p
- mmu-miR-466a-3p
- mmu-miR-466d-3p
- mmu-miR-466d-5p
- mmu-miR-466e-3p
- mmu-miR-466h-5p
- mmu-miR-466i-5p
- mmu-miR-466j
- mmu-miR-466k
- mmu-miR-466l-3p
- mmu-miR-466l-5p
- mmu-miR-466m-3p
- mmu-miR-466m-5p
- mmu-miR-466n-5p
- mmu-miR-466o-3p
- mmu-miR-467g
- mmu-miR-471-3p
- mmu-miR-488-3p
- mmu-miR-542-3p
- mmu-miR-547-3p
- mmu-miR-665-3p
- mmu-miR-669e-5p
- mmu-miR-669i
- mmu-miR-669j
- mmu-miR-669m-5p
- mmu-miR-692
- mmu-miR-694
- mmu-miR-706
- mmu-miR-707
- mmu-miR-709
- mmu-miR-713
- mmu-miR-759
- mmu-miR-7b-5p
- mmu-miR-804
- mmu-miR-876-3p
- mmu-miR-876-5p
